# vacuolar acidification

Organism: Aspergillus nidulans FGSC A4
Source: Gene Ontology annotations
Aspect: biological process
Evidence codes: IBA biological aspect of ancestor; IEA electronic annotation

Any process that reduces the pH of the vacuole, corresponding to an increase in hydrogen ion concentration.

Genes annotated directly (2):
- ANIA_00110 (H(+)-transporting V1 sector ATPase subunit D): involved in, IBA; IEA
- ANIA_02288 (bifunctional K:H/Na:H antiporter NHX1): involved in, IBA; IEA

Genes annotated directly: involved in, IBA (6):
ANIA_01211, ANIA_03168, ANIA_04766, ANIA_05083, ANIA_05606, ANIA_06232

Genes annotated directly: involved in, IEA (4):
ANIA_03223, ANIA_06531, ANIA_07603, skpA

Identifier: GO:0007035
Parent terms: is a intracellular pH reduction
